# MP_ABNORMAL_EXTENSOR_DIGITORUM_LONGUS_MORPHOLOGY

Organism: Mus musculus
Source: MSigDB 2026.2.Mm, Mammalian Phenotype Ontology

any structural anomaly of the penniform muscle of the lateral front part of the leg responsible for extension of the toes and dorsiflexion of the ankle

Members (12):
Ank1 Dmd Fkrp Flnc Foxj3 Fst Ky Mybpc2 Nfatc3 Selenon Sgca Stac3

Exact source: MP:0004246
